mitochondrial lysyl-tRNA aminoacylation
Danio rerio, ZFIN single-gene phenotypes, by affected structure or process

The process of coupling lysine to lysyl-tRNA in a mitochondrion, catalyzed by lysyl-tRNA synthetase. In tRNA aminoacylation, the amino acid is first activated by linkage to AMP and then transferred to either the 2'- or the 3'-hydroxyl group of the 3'-adenosine residue of the tRNA.

Identifier: GO:0070154
Parent terms: is a lysyl-tRNA aminoacylation; is a tRNA aminoacylation for mitochondrial protein translation
Aspect: biological process

Genes whose perturbation gives this phenotype (1):
- gtpbp3 (GTP binding protein 3, mitochondrial): (increased occurrence) gtpbp3<zf2239/zf2239> (AB) ZDB-PUB-190328-4
